Organism: Homo sapiens
Source: Enrichr library BioPlex 2017
Set type: proteins that physically interact with the named protein or belong to its complex
Resource: http://bioplex.hms.harvard.edu/

Genes (13):
- C4BPB (complement component 4 binding protein beta)
- SERPINA7 (serpin family A member 7)
- THTPA (thiamine triphosphatase)
- PEG10 (paternally expressed 10)
- ICAM1 (intercellular adhesion molecule 1)
- C3AR1 (complement C3a receptor 1)
- NPY2R (neuropeptide Y receptor Y2)
- RXYLT1 (ribitol xylosyltransferase 1)
- GLMP (glycosylated lysosomal membrane protein)
- HLA-E (major histocompatibility complex, class I, E)
- PDCD1 (programmed cell death 1)
- OTC (ornithine transcarbamylase)
- SLC15A1 (solute carrier family 15 member 1)

Gene list: FAM127A
